Set: spastic cerebral palsy
Species: Homo sapiens
Database: Harmonizome dataset DISEASES Text-mining Gene-Disease Association Evidence Scores
Description: A cerebral palsy that is caused by damage in the outer layer of the brain, the cerebral cortex, which results in increased tone, or tension, in a muscle causing abnormal movements. (Human Disease Ontology, DOID_0050669)
Set type: disease
Association: gene-disease associations from automated text-mining of biomedical literature
Measurement: association by text-mining

Genes (136):
- ALDH3A2 (aldehyde dehydrogenase 3 family member A2)
- RAB9B (RAB9B, member RAS oncogene family)
- PLP1 (proteolipid protein 1)
- OR13G1 (olfactory receptor family 13 subfamily G member 1)
- NETO2 (neuropilin and tolloid like 2)
- RAB3GAP1 (RAB3 GTPase activating protein catalytic subunit 1)
- CAPN15 (calpain 15)
- ASPSCR1 (ASPSCR1 tether for SLC2A4, UBX domain containing)
- SIRPA (signal regulatory protein alpha)
- PQBP1 (polyglutamine binding protein 1)
- COL4A1 (collagen type IV alpha 1 chain)
- HFM1 (helicase for meiosis 1)
- ELOVL4 (ELOVL fatty acid elongase 4)
- NDUFV1 (NADH:ubiquinone oxidoreductase core subunit V1)
- GABARAPL1 (GABA type A receptor associated protein like 1)
- SLC16A2 (solute carrier family 16 member 2)
- PRAMEF20 (PRAME family member 20)
- GCH1 (GTP cyclohydrolase 1)
- FUCA2 (alpha-L-fucosidase 2)
- F5 (coagulation factor V)
- MOCS2 (molybdenum cofactor synthesis 2)
- SLC19A3 (solute carrier family 19 member 3)
- FOXH1 (forkhead box H1)
- GAS7 (growth arrest specific 7)
- AGK (acylglycerol kinase)
- FA2H (fatty acid 2-hydroxylase)
- FUCA1 (alpha-L-fucosidase 1)
- C1QTNF5 (C1q and TNF related 5)
- LACTB (lactamase beta)
- CCDC27 (coiled-coil domain containing 27)
- ARG1 (arginase 1)
- GLDC (glycine decarboxylase)
- CPVL (carboxypeptidase vitellogenic like)
- TDG (thymine DNA glycosylase)
- PPT2 (palmitoyl-protein thioesterase 2)
- SLC17A5 (solute carrier family 17 member 5)
- SPTAN1 (spectrin alpha, non-erythrocytic 1)
- OPHN1 (oligophrenin 1)
- LY96 (lymphocyte antigen 96)
- SUMF1 (sulfatase modifying factor 1)
- COL4A2 (collagen type IV alpha 2 chain)
- ATL1 (atlastin GTPase 1)
- HSD17B10 (hydroxysteroid 17-beta dehydrogenase 10)
- GNPAT (glyceronephosphate O-acyltransferase)
- MARCHF7 (membrane associated ring-CH-type finger 7)
- PANK1 (pantothenate kinase 1)
- MRPL58 (mitochondrial ribosomal protein L58)
- BCL2L11 (BCL2 like 11)
- FKTN (fukutin)
- L1CAM (L1 cell adhesion molecule)
- LPIN1 (lipin 1)
- PNP (purine nucleoside phosphorylase)
- TPRG1L (tumor protein p63 regulated 1 like)
- SIX2 (SIX homeobox 2)
- THEM4 (thioesterase superfamily member 4)
- HLCS (holocarboxylase synthetase)
- MC2R (melanocortin 2 receptor)
- GPBAR1 (G protein-coupled bile acid receptor 1)
- CACNA1C (calcium voltage-gated channel subunit alpha1 C)
- ADGRV1 (adhesion G protein-coupled receptor V1)
- TAFAZZIN (tafazzin, phospholipid-lysophospholipid transacylase)
- TSKU (tsukushi, small leucine rich proteoglycan)
- PNPLA6 (patatin like domain 6, lysophospholipase)
- MIXL1 (Mix paired-like homeobox)
- EPGN (epithelial mitogen)
- ITPA (inosine triphosphatase)
- NMT1 (N-myristoyltransferase 1)
- HADH (hydroxyacyl-CoA dehydrogenase)
- FOLR1 (folate receptor alpha)
- PROCR (protein C receptor)
- MLXIPL (MLX interacting protein like)
- ASPA (aspartoacylase)
- PLIN1 (perilipin 1)
- EPB41L1 (erythrocyte membrane protein band 4.1 like 1)
- SLC6A1 (solute carrier family 6 member 1)
- POU2F3 (POU class 2 homeobox 3)
- AFF2 (ALF transcription elongation factor 2)
- SLC6A7 (solute carrier family 6 member 7)
- CHKA (choline kinase alpha)
- OR10K2 (olfactory receptor family 10 subfamily K member 2)
- PRSS21 (serine protease 21)
- TBP (TATA-box binding protein)
- CKM (creatine kinase, M-type)
- ATRX (ATRX chromatin remodeler)
- TOP3A (DNA topoisomerase III alpha)
- FOXL2 (forkhead box L2)
- LAX1 (lymphocyte transmembrane adaptor 1)
- SDF4 (stromal cell derived factor 4)
- BBS2 (Bardet-Biedl syndrome 2)
- MCM8 (minichromosome maintenance 8 homologous recombination repair factor)
- GLB1 (galactosidase beta 1)
- TPH1 (tryptophan hydroxylase 1)
- COL6A1 (collagen type VI alpha 1 chain)
- UROD (uroporphyrinogen decarboxylase)
- IKBKG (inhibitor of nuclear factor kappa B kinase regulatory subunit gamma)
- MUC6 (mucin 6, oligomeric mucus/gel-forming (gene/pseudogene))
- GALC (galactosylceramidase)
- MSTN (myostatin)
- HSPG2 (heparan sulfate proteoglycan 2)
- APPL1 (adaptor protein, phosphotyrosine interacting with PH domain and leucine zipper 1)
- PAX8 (paired box 8)
- MYH6 (myosin heavy chain 6)
- SCN2A (sodium voltage-gated channel alpha subunit 2)
- CS (citrate synthase)
- CSF1R (colony stimulating factor 1 receptor)
- ALPG (alkaline phosphatase, germ cell)
- ALPP (alkaline phosphatase, placental)
- ALPL (alkaline phosphatase, biomineralization associated)
- MAG (myelin associated glycoprotein)
- ETV3 (ETS variant transcription factor 3)
- TSPAN7 (tetraspanin 7)
- MLX (MAX dimerization protein MLX)
- CALB1 (calbindin 1)
- MTHFR (methylenetetrahydrofolate reductase)
- FBXW2 (F-box and WD repeat domain containing 2)
- CD59 (CD59 molecule (CD59 blood group))
- BSG (basigin (Ok blood group))
- ADRB2 (adrenoceptor beta 2)
- ANK3 (ankyrin 3)
- LTA (lymphotoxin alpha)
- SPTBN1 (spectrin beta, non-erythrocytic 1)
- LMNA (lamin A/C)
- MECP2 (methyl-CpG binding protein 2)
- PDE5A (phosphodiesterase 5A)
- SPTBN2 (spectrin beta, non-erythrocytic 2)
- STXBP1 (syntaxin binding protein 1)
- AAAS (aladin WD repeat nucleoporin)
- SUOX (sulfite oxidase)
- NES (nestin)
- F2 (coagulation factor II, thrombin)
- LCK (LCK proto-oncogene, Src family tyrosine kinase)
- ITGA2 (integrin subunit alpha 2)
- GUSB (glucuronidase beta)
- MUC5B (mucin 5B, oligomeric mucus/gel-forming)
- SLC2A1 (solute carrier family 2 member 1)
- NPS (neuropeptide S)
